microRNA set: SNX6
Species: Homo sapiens
Database: miEAA, NPInter mature

microRNAs (16):
- hsa-miR-122-3p
- hsa-miR-129-1-3p
- hsa-miR-129-2-3p
- hsa-miR-135a-5p
- hsa-miR-186-3p
- hsa-miR-191-3p
- hsa-miR-25-3p
- hsa-miR-27a-3p
- hsa-miR-3138
- hsa-miR-3185
- hsa-miR-338-3p
- hsa-miR-4299
- hsa-miR-499a-3p
- hsa-miR-506-3p
- hsa-miR-521
- hsa-miR-891a-5p
